# Joubert syndrome 10

Organism: Rattus norvegicus
Source: Rat Genome Database disease ontology annotations
Evidence codes: ISO sequence orthology

A Joubert syndrome that has material basis in X-linked recessive inheritance of mutation in the OFD1 gene on chromosome Xp22.2.

Genes annotated directly (3):
- Cc2d2a (coiled-coil and C2 domain containing 2A): ISO from ClinVar PMID:25741868
- Ofd1 (Ofd1 centriole and centriolar satellite protein): ISO from CTD; ISO from OMIM; ISO from ClinVar PMID:16783569; 2 more
- Pkd1 (polycystin 1, transient receptor potential channel interacting): ISO from ClinVar PMID:10655152

Identifier: DOID:0110981
Synonyms: JBTS10
Parent terms: is a Joubert syndrome; is a X-linked recessive disease; is a Muscle Hypotonia
